# selenocysteine metabolic process (GO:0016259)

Organism: Mus musculus
Source: miEAA, GO Annotations indirect mature

microRNAs (2):
mmu-miR-471-3p, mmu-miR-488-3p
